# GO0008630 dna damage response signal transduction resulting in induction of apoptosis

Organism: Homo sapiens
Source: miEAA, miRWalk GO mature

microRNAs (56):
hsa-miR-374a-5p, hsa-miR-106b-5p, hsa-miR-101-5p, hsa-miR-423-3p, hsa-miR-26a-5p, hsa-miR-203a-3p, hsa-miR-26b-5p, hsa-miR-1-3p, hsa-miR-192-5p, hsa-miR-122-5p, hsa-miR-155-5p, hsa-miR-324-3p, hsa-miR-877-3p, hsa-miR-16-5p, hsa-miR-342-3p, hsa-miR-100-5p, hsa-miR-15a-5p, hsa-miR-296-5p, hsa-miR-484, hsa-miR-30a-5p, hsa-miR-24-3p, hsa-miR-125b-5p, hsa-miR-146a-5p, hsa-miR-99b-3p, hsa-miR-421,
hsa-miR-29a-3p, hsa-miR-21-5p, hsa-miR-34a-5p, hsa-miR-196a-5p, hsa-miR-19b-3p, hsa-miR-3144-3p, hsa-miR-212-3p, hsa-miR-205-5p, hsa-miR-128-3p, hsa-miR-18a-5p, hsa-miR-373-3p, hsa-miR-940, hsa-miR-15b-5p, hsa-miR-210-3p, hsa-miR-193b-3p, hsa-miR-149-5p, hsa-let-7b-5p, hsa-miR-335-5p, hsa-miR-215-5p, hsa-miR-193a-5p, hsa-miR-148b-3p, hsa-miR-186-5p, hsa-miR-615-3p, hsa-miR-324-5p, hsa-miR-181a-5p,
hsa-miR-92a-3p, hsa-miR-124-3p, hsa-miR-101-3p, hsa-miR-378a-3p, hsa-miR-196b-5p, hsa-miR-23b-3p
